# Candesartan

Organism: Homo sapiens
Source: Enrichr library PhenGenI Association 2021
Set type: genes mapped to variants associated with a trait
Resource: https://www.ncbi.nlm.nih.gov/gap/phegeni

Genes (32):
LOC101927025, TMEM178A, PRRX1, RPL7AP57, APBB1IP, EYA4, MAP4K3, GALNT17, HPRT1P2, IDI2-AS1, FNDC3B, SLC9A9, TMEM212, DNAJC21, TMC7, HSPA8P10, TPRA1, ARL4C, LINC01216, JAKMIP1, PPP3CA, SYNRG, FUT4, PRR23E, RPL19P11,
PARP14, IQSEC3, C11orf97, GPR83, LINC00243, EIF4BP8, OSBPL9P3
